Organism: Homo sapiens
Source: ChEA3 tissue library, fibroblast
Content: genes co-expressed with the factor in samples of this tissue

Co-expressed genes (300):
SDC2, CTHRC1, CNN3, RAB2A, RAP1B, DUSP1, KDELR2, RAB6A, ARF4, RAB1A, NREP, SPARC, BAALC, PRR16, RCN1, OSTC, GPX8, DSTN, ARPC5, TMEM165, MLLT11, TCEAL8, TFG, ZBTB1, CD164,
RRAGA, P4HA1, CCSER2, PNRC1, FNDC3B, GNG5, AP3S1, TCEAL9, SBDS, ARPC2, NDEL1, LOX, SNX3, EDNRA, KLF10, POSTN, AC010970.2, P3H1, PTP4A1, UACA, FAP, INHBA, ANXA5, TFPI, LIMS1,
VCAN, CTBS, MPC2, NPTN, SLC25A32, SEC24D, WIPI1, HOXB2, IKBIP, GTF3C6, SH3GLB1, ME1, TCEAL7, RAB10, LAPTM4A, RIPK2, SH3BGRL, ARMCX3, POPDC3, DGKI, VPS37A, SEC61G, HEYL, HEXB, UBE2E3,
TMEM230, LAMP2, BPGM, ATP6AP2, RAB18, FKBP7, PFN2, ZFP36L1, ITGA1, KRT10, GLRX2, ACTA2, DYNLT1, GABRB1, SEPTIN11, MSX2, KLF7, PARVA, PRKG1, VMP1, CALD1, DAB2, STK17A, OPHN1, KIFBP,
ARPC3, ABC14-864958H18.2, GOLT1B, CDC42EP3, MYL12A, UGGT2, ZFP36, L3HYPDH, COMMD3, LHFPL6, PRDX4, CMPK1, CFL2, CPQ, DECR1, ADAM32, TMEM47, LRRN3, DEGS1, DNAJB4, MT-ND4L, FILIP1L, DYNLT3, ARL8B, FAM174A,
P4HA2, LINC03124, BCAP29, KCNE4, DAD1, ZFAND5, EPS8, EID1, ARSJ, ACTR3, CCN4, PRSS23, MAML2, CDK2AP1, FZD6, UBE2D1, CALU, LURAP1L, ATG3, VAMP7, PDIA3, MPZL1, ARHGAP24, PYURF, SPON2,
ERLEC1, ZBED6, BHLHE40, KDELR3, MFSD1, STAM2, NEXN, GPC6, NRBF2, F2R, DCUN1D5, CTD-2021K4.1, GREM1, NAGK, TTC3, SLC66A3, SLC25A46, HOXB6, TANK, TPM1, METTL23, LY96, DUSP14, C18orf32, SHOC2,
KLHL9, FMOD, TM9SF2, TPM4, SMG1P5, ADAMTS2, CCN2, RAB23, HACD1, VKORC1, SLC25A43, CCDC3, TMEM263, TPST1, SUGCT, UGDH, CLN5, DCTN6, HIF1A, CDKN2B, CCDC102B, PABIR1, GARS1, SAMTOR, SCYL2,
JAK2, IFI16, STAT1, SSR1, ATP5MK, ARLN, DSEL, SMYD2, TES, SEC61B, CAPZA2, SRPX2, TRAM1L1, ZNF654, UBE2J1, RWDD4, GALNS, ASPH, COQ10B, KLF6, TSEN15, CSRP2, GOPC, GEM, OST4,
MSC, PCDH18, CCDC90B, TP53I3, EVI5, LIMS3, VPS26A, ID2, TMED2, SEC31A, RAB32, EVA1A, FAS, C11orf24, RBM7, GLT8D1, UBQLN2, TUBA1A, LRP11, DKK3, INSIG1, DORIP1, PAG1, C1orf54, NFE2L2,
SELENOF, RNF14, C5orf15, SLC30A5, SEC13, SDCBP, STRAP, PELO, CAP2, CDH13, XBP1, S100A11, HSPB8, SMIM15, DLC1, STARD4, CHIC2, CTSC, MORF4L2, AK5, GNB4, DSP, GSTO1, TNFSF4, MRPS18C,
ABHD13, TMEM9B, GINM1, FOSB, LEPROT, EDIL3, ISCU, KLF12, ZFHX3, SLC38A6, HSPE1-MOB4, SARAF, PGM3, B3GNTL1P1, MORN2, NDUFS4, SLC35B3, SCOC, C5orf24, BMPR2, TXNDC9, ITFG1, SELENOS, FHL3, PDCD5

Transcription factor: SNAI2 (snail family transcriptional repressor 2)
